Kinase: ROS1 (ROS proto-oncogene 1, receptor tyrosine kinase)
Species: Homo sapiens
Database: KEA3, ARCHS4.coexp library
Content: genes co-expressed with the kinase across public RNA-seq samples

Co-expressed genes (299):
KLF5, GDF9, SGMS2, FKBP5, KIAA1217, LMO3, AJUBA, P3H2, ACADL, NLRP9, LAMA3, TANC1, PPP1R14C, TP63, SPTSSA, CYP4B1, CAPN8, FAM20A, BMP1, ASAH1, KIAA1671, DMBT1, CYB5A, KCNS3, IL20RB,
SDC4, PRH2, ICAM1, MMP28, STEAP3, IRF6, BNC1, RNF145, MBIP, MICAL2, ESRP2, ARHGEF5, FOSL2, EHF, ESYT3, CNOT12, ALS2CL, ZP4, CDH3, TUBB8B, LRRK2, ABCA3, ABCA12, CLIC5, S100A10,
WWC2, SLC6A14, ALPL, FAM13A, TMEM63B, TRAM1, SLC34A2, AHR, CGN, SLC39A8, PEBP4, LTA4H, LAMC2, MSLN, KRT14, CCL20, RHOBTB2, OOSP2, ERRFI1, SDR16C5, GPR87, AQP1, GALNT3, KPNA7, ABLIM3,
CLDN18, AKAP13, TGFBR2, TNS4, WEE2, PLA2G4F, KRT7, WWC1, ZP2, LIMA1, FAT2, SCPEP1, SFTPA2, VEGFD, BTG4, PNLIPRP3, CYBRD1, LMO7, NKX2-1, AGTR2, STOM, ATP11A, DUOXA1, NPNT, SFTA3,
ARHGEF34P, ADGRF5, ITGA2, SH3D19, NPC2, CTSE, AGER, DSG3, NCOA7, GJB3, CFAP58, FNDC3B, SGPP2, NAPSA, AMY1C, SLC26A9, SERPINB5, SH2D4A, FZD6, LTBP2, DOCK9, TFCP2L1, CXCL17, TUBB7P, EPS8,
ANXA2, KRT75, BMP15, STEAP4, NIBAN2, SAT1, SFTPA1, IQGAP1, SDC1, SFTPB, EPAS1, NDST1, PRB4, SFTPD, MYO1B, MFSD2A, LCN1, CLIC2, EBLN1, CLCA2, ALOX15B, PTPRB, MS4A15, CTSH, CYP2B7P,
SNX30, PTPRK, CHIA, ITPR3, RPS6KA2, SHC1, ALDH3A2, PTPRU, FOLR1, RAB11FIP1, EMP2, CD46, CACNA2D2, SYT8, NLRP13, LPCAT1, MGST1, CAST, MPZL2, RPL13AP17, MACROD2, MUC1, RPL31P47, MYOF, OSMR,
SCNN1B, APLP2, UNC13B, EPGN, ATP13A4, ANXA8, TUBB8, IL18, SLC22A31, GPR39, ACTL8, TUBB8P7, KRT16P2, CXCL2, NNMT, LAMB3, CEACAM6, PPP4R1, GJB5, FMO2, SLC46A2, ANXA8L1, LAMP3, NAV2, ITGA6,
TIPARP, SCEL, ETS2, MAL2, PTPN13, CRYBG1, TFPI, ACCSL, PGC, DRAM1, CDC50A, RBMS2, MAGI3, TRIM29, AHCYL2, GPRC5A, MALL, NLRP4, CMAHP, A2M, HAS3, TGFBI, IL1R1, DSTN, AREG,
KRT16P1, PERP, NTN4, SECISBP2L, SUSD2, CCDC6, ZNF840P, CD109, ITGB4, ESRP1, CELSR1, VEPH1, SFTPC, KRT17, MTUS1, COL6A6, TUBBP5, NEDD9, SLC22A3, SNX25, KRT5, ANXA3, PTPN21, AGR3, ZNF385B,
S100A6, TMEM125, TRIM77, HACD2, MAOA, TNS1, AHNAK2, KRT81, KRT16P3, DLC1, SLCO2A1, GKN2, HOPX, SLK, ADAM9, LCN1P1, CHP1, TMEM100, PRB3, ITPKC, RTKN2, COL17A1, CAV1, CTNND1, CD55,
DPPA5, PARM1, CD59, SLPI, DUOX1, TMTC1, ITGB6, DCBLD1, OOEP, EIF4A3P1, EHD2, CAPN2, LAMA2, SFTA2, C4BPA, NDNF, CTNNA1, ACSL4, COL4A3, SCGB3A2, FLRT3, LDLR, ITGA3, SCNN1A
